Organism: Homo sapiens
Source: Harmonizome dataset DisGeNET Gene-Disease Associations
Set type: disease
Association: gene-disease associations curated from genetic association studies
Measurement: genetic association by data aggregation from genome-wide association and other genetic association studies

Genes (30):
- HLA-DQB2 (major histocompatibility complex, class II, DQ beta 2)
- FCGR2B (Fc gamma receptor IIb)
- FCGR2A (Fc gamma receptor IIa)
- HLA-DRB1 (major histocompatibility complex, class II, DR beta 1)
- ABO (ABO, alpha 1-3-N-acetylgalactosaminyltransferase and alpha 1-3-galactosyltransferase)
- EGFR (epidermal growth factor receptor)
- PXDN (peroxidasin)
- DDR1 (discoidin domain receptor tyrosine kinase 1)
- IL1RN (interleukin 1 receptor antagonist)
- HLA-DPB1 (major histocompatibility complex, class II, DP beta 1)
- LAMA5 (laminin subunit alpha 5)
- GNAO1 (G protein subunit alpha o1)
- HLA-DQB1 (major histocompatibility complex, class II, DQ beta 1)
- TNF (tumor necrosis factor)
- RPS19 (ribosomal protein S19)
- RBM45 (RNA binding motif protein 45)
- SYK (spleen associated tyrosine kinase)
- CFH (complement factor H)
- FCGR3A (Fc gamma receptor IIIa)
- FCGR3B (Fc gamma receptor IIIb)
- PPARA (peroxisome proliferator activated receptor alpha)
- ATN1 (atrophin 1)
- CERT1 (ceramide transporter 1)
- B3GAT1 (beta-1,3-glucuronyltransferase 1)
- COL4A3 (collagen type IV alpha 3 chain)
- MMP12 (matrix metallopeptidase 12)
- MPO (myeloperoxidase)
- BTK (Bruton tyrosine kinase)
- HLA-C (major histocompatibility complex, class I, C)
- TGFB1 (transforming growth factor beta 1)

Gene set: Anti-Glomerular Basement Membrane Disease
Link: https://www.disgenet.org/browser/0/1/0/C0403529
